Organism: Mus musculus
Source: miEAA, GO Annotations indirect mature

microRNAs (2):
- mmu-miR-136-5p
- mmu-miR-223-3p

microRNA set: L-ascorbic acid binding (GO:0031418)
